mitotic spindle (GO:0072686)
Caenorhabditis elegans, WormEnrichr library GO Cellular Component AutoRIF Predicted zscore

Set type: genes predicted for the term from their co-expression with genes already linked to it

Genes (200):
nos-1 dut-1 npp-3 mcm-10 cyk-4 puf-6 mes-4 hcp-1 usip-1 tag-266 ani-1 mbtr-1 orc-4 ulp-2 Y119C1A.1 mre-11 pig-1 snpc-4 plk-1 prp-8 tlk-1 snrp-200 lin-54 gon-14 unc-59
scc-3 ZK524.4 pola-1 W06B4.1 imb-2 sas-1 ced-4 rif-1.1 npp-21 citk-1 pup-2 pold-1 C50E3.5 samp-1 trcs-2 sqv-5 athp-1 lex-1 daf-18 lag-1 orc-1 hira-1 C49F5.6 mcd-1 dsh-2
rsa-2 kin-4 hcp-6 tam-1 nemp-1 mei-1 C08F8.3 him-1 pole-1 smc-3 lsd-1 cdl-1 Y77E11A.7 gon-4 meg-3 efl-1 zyg-9 hat-1 act-2 jhdm-1 hmp-2 spr-5 maco-1 emb-5 B0511.12
hrpf-2 citk-2 athp-2 smc-4 sgo-1 W04A8.6 ccr-4 lin-36 Y53F4B.9 wdr-5.3 npp-8 mtm-3 noca-1 cdk-1 nefr-1 lin-65 brf-1 T24D1.2 apr-1 meg-2 pbrm-1 lat-1 dpy-28 ced-9 mcm-7
ctf-4 unc-40 mep-1 dscc-1 wapl-1 gei-6 par-3 tba-1 F23D12.2 Y24F12A.1 ztf-20 ifet-1 apc-17 mcm-4 cfp-1 mes-1 xpo-1 phf-10 icp-1 sinh-1 gsox-1 rga-3 mex-5 gldr-2 F12F6.1
sftb-1 tbp-1 capg-1 F26G1.1 ari-1.4 tim-1 dnj-5 rict-1 dnsn-1 zen-4 C50B6.3 glp-1 asd-1 rcor-1 ubr-5 F33E11.3 vab-1 C50F2.2 ccep-97 scc-1 ing-3 C32D5.10 mrg-1 zif-1 ced-3
K09E3.7 nasp-2 meg-1 picc-1 swsn-7 sumv-1 sur-2 drsh-1 meg-4 mig-5 wnk-1 klp-19 pqn-59 D1044.6 bltp-2 ppm-1.D patr-1 isw-1 F46B6.5 ztf-8 mip-2 spn-4 set-21 hsr-9 let-711
gld-3 npp-14 sin-3 arid-1 npp-10 wee-1.3 Y48G1C.8 rnr-1 crml-1 npp-7 pqe-1 swsn-2.2 unc-71 jmjd-2 fsn-1 top-2 mcm-3 srgp-1 lem-4 tres-1 dcap-2 sup-17 mcm-2 ergo-1 mex-1
